Disease: leukemia
Species: Xenopus laevis
Database: Alliance of Genome Resources disease annotations
Description: A cancer that affects the blood or bone marrow characterized by an abnormal proliferation of blood cells.
Identifier: DOID:1240
Synonyms: leucocythaemia; leucocythaemias; leucocythemia; leucocythemias; leukemias
Parent terms: is a hematologic cancer; is a Neoplasms by Histologic Type
Child terms with annotated genes: chronic leukemia (9); lymphoid leukemia (194); childhood leukemia (6); myeloid leukemia (257); polycythemia vera (7)
Further genes annotated only to more specific terms: 337
Evidence codes: IEA electronic annotation

Associated genes (36):
- abo.2.L (ABO, alpha 1-3-N-acetylgalactosaminyltransferase and alpha 1-3-galactosyltransferase gene 2 L homeolog): implicated via orthology, IEA based on ABO (Hsa)
- abo.3.L (ABO, alpha 1-3-N-acetylgalactosaminyltransferase and alpha 1-3-galactosyltransferase gene 3 L homeolog): implicated via orthology, IEA based on ABO (Hsa)
- abo.4.L (ABO, alpha 1-3-N-acetylgalactosaminyltransferase and alpha 1-3-galactosyltransferase gene 4 L homeolog): implicated via orthology, IEA based on ABO (Hsa)
- abop.L: implicated via orthology, IEA based on ABO (Hsa)
- ace.L (angiotensin I converting enzyme L homeolog): implicated via orthology, IEA based on ACE (Hsa)
- acsl6.L (acyl-CoA synthetase long chain family member 6 L homeolog): implicated via orthology, IEA based on ACSL6 (Hsa)
- akr1c3.L (aldo-keto reductase family 1, member C3 L homeolog): implicated via orthology, IEA based on AKR1C3 (Hsa)
- alb.L (albumin L homeolog): marker via orthology, IEA based on ALB (Hsa)
- alb.S (albumin S homeolog): marker via orthology, IEA based on ALB (Hsa)
- bcr.L (BCR, RhoGEF and GTPase activating protein L homeolog): implicated via orthology, IEA based on BCR (Hsa)
- bcr.S (BCR, RhoGEF and GTPase activating proteinS homeolog): implicated via orthology, IEA based on BCR (Hsa)
- cd28.L (CD28 molecule L homeolog): marker via orthology, IEA based on CD28 (Hsa)
- cd28.S (CD28 molecule S homeolog): marker via orthology, IEA based on CD28 (Hsa)
- daxx.L (death-associated protein 6 L homeolog): marker via orthology, IEA based on DAXX (Hsa)
- etv6.L (ETS variant transcription factor 6 L homeolog): implicated via orthology, IEA based on ETV6 (Hsa)
- etv6.S (ETS variant transcription factor 6 S homeolog): implicated via orthology, IEA based on ETV6 (Hsa)
- fadd.L (Fas associated via death domain L homeolog): implicated via orthology, IEA based on FADD (Hsa)
- fadd.S (Fas associated via death domain S homeolog): implicated via orthology, IEA based on FADD (Hsa)
- fgfr1.L (fibroblast growth factor receptor 1 L homeolog): implicated via orthology, IEA based on FGFR1 (Hsa)
- fgfr1.S (fibroblast growth factor receptor 1 S homeolog): implicated via orthology, IEA based on FGFR1 (Hsa)
- gfi1.L (growth factor independent 1 transcription repressor L homeolog): marker via orthology, IEA based on GFI1 (Hsa)
- gfi1.S (growth factor independent 1 transcription repressor S homeolog): marker via orthology, IEA based on GFI1 (Hsa)
- gpx1.L (glutathione peroxidase 1 L homeolog): implicated via orthology, IEA based on GPX1 (Hsa)
- gpx1.S (glutathione peroxidase 1 S homeolog): implicated via orthology, IEA based on GPX1 (Hsa)
- gstt1.L (glutathione S-transferase theta 1 L homeolog): implicated via orthology, IEA based on GSTT1 (Hsa)
- irf4.L (interferon regulatory factor 4 L homeolog): marker via orthology, IEA based on IRF4 (Hsa)
- irf4.S (interferon regulatory factor 4 S homeolog): marker via orthology, IEA based on IRF4 (Hsa)
- jak2.L (Janus kinase 2 (a protein tyrosine kinase) L homeolog): implicated via orthology, IEA based on JAK2 (Hsa)
- jak2.S (Janus kinase 2 (a protein tyrosine kinase) S homeolog): implicated via orthology, IEA based on JAK2 (Hsa)
- nqo1.L (NAD(P)H dehydrogenase, quinone 1 L homeolog): implicated via orthology, IEA based on NQO1 (Hsa)
- pdgfra.L (platelet derived growth factor receptor alpha L homeolog): implicated via orthology, IEA based on PDGFRA (Hsa)
- pdgfra.S (platelet derived growth factor receptor alpha S homeolog): implicated via orthology, IEA based on PDGFRA (Hsa)
- stat5b.L (signal transducer and activator of transcription 5B L homeolog): implicated via orthology, IEA based on STAT5B (Hsa)
- stat5b.S (signal transducer and activator of transcription 5B S homeolog): implicated via orthology, IEA based on STAT5B (Hsa)
- tp53.L (tumor protein p53 L homeolog): marker via orthology, IEA based on TP53 (Hsa)
- tp53.S (tumor protein p53 S homeolog): marker via orthology, IEA based on TP53 (Hsa)
